Gene list: inpp4b
Species: Homo sapiens
Database: Harmonizome dataset GeneRIF Biological Term Annotations
Description: inositol polyphosphate-4-phosphatase, type II, 105kDa. INPP4B encodes the inositol polyphosphate 4-phosphatase type II, one of the enzymes involved in phosphatidylinositol signaling pathways. This enzyme removes the phosphate group at position 4 of the inositol ring from inositol 3,4-bisphosphate. There is limited data to suggest that the human type II enzyme is subject to alternative splicing, as has been established for the type I enzyme. [provided by RefSeq, Jul 2008] (NCBI Entrez Gene Database, 8821)
Set type: biological term
Association: gene-biological term associations from literature-supported statements describing functions of genes
Measurement: association by literature curation

Genes (5):
AKT1, HK2, INPP4B, PIK3CA, SGK3
